# ZNF491 (zinc finger protein 491)

Organism: Homo sapiens
Source: ChEA3, Enrichr query co-occurrence library
Content: the 300 genes that most often appear with the factor in gene lists submitted for enrichment analysis

Co-occurring genes (299):
HHAT, EGR1, ZNF439, NCOA3, ZNF69, ZNF441, LPAR1, CADPS2, ARHGAP42, ZNF763, ZNF704, ZNF440, TP53INP1, ZNF253, ZNF528, ZFP14, ZNF493, GDF15, NEURL1, ZNF117, PRKCSH, ZNF91, FZD9, ITM2C, ZNF43,
ZNF610, TENT5C, FOS, FGFR1, METAP2, CXCL10, ZNF433, CDKN1A, PCDHGA5, OSER1, SMIM29, ZNF700, MLF2, ZNF823, RTN1, DDR2, PAG1, ZNF563, EFNB1, DACH1, YPEL1, ZNF844, EFNA2, ZNF626, CSRNP3,
FAT4, ZNF568, ZNF878, HECA, NCALD, ZBTB20, ZNF606, PIGU, CPA4, PCDHB16, RAB36, CFAP44, EPHA4, MEGF9, DPYSL2, POPDC1, PCDH9, SETBP1, LCOR, ZNF404, RIPOR2, DLEC1, SYNE1, ENPP2, ZNF737,
ZNF540, ZNF154, PTP4A3, CHD6, H2BC21, PIK3R3, MXD4, PGF, BTG2, COLEC11, MECOM, PXDN, ZFHX3, KCNH4, ZNF781, AFF3, SERPINB8, RTL5, DDIT4, ALDH5A1, SH3PXD2A, LONRF2, PALM, ZNF429, SYT11,
RUNX1T1, HOOK2, RNF150, ZNF135, TXNIP, GSTA4, H2AC6, ZNF385A, ZSCAN18, APBA1, TRMT9B, ZNF285, DHRS3, TGFBR3, MEX3B, RFX3, ZNF347, ZNF544, CDH19, DMD, ZNF793, TET2, SOX5, CRISPLD2, SESN3,
TNFRSF19, ZNF382, ZNF699, PDPK1, MEIS1, NRCAM, ZNF625, SEMA5A, ZEB2, EFNB2, ABAT, FBN2, ZNF492, TGFB2, SRGAP3, VASH1, ZNF585B, METAP1, CUBN, MAFB, CREB5, REPS2, ZNF83, ANKRD44, BACH2,
ZNF483, FANK1, ZNF709, ZNF300, ZNF443, SLC16A14, ARRDC4, MAML2, ULK2, CEMIP2, MAN1A1, ZNF432, ZNF772, MAP1B, ZNF418, NCKAP5, TNS1, FRMD4A, PEG10, CDKN1C, PLK2, LPP, ZNF93, ST8SIA4, IKZF2,
SLC40A1, SESN2, LHFPL3, PLAGL1, LSAMP, TLE4, CDK6, RAB9B, FBXL20, KIF27, HES4, ZNF608, ZNF329, ZNF442, ZNF486, LRIG1, MDK, PLXND1, XK, BCL11B, SORBS1, ZNF10, ZNF607, ZNF788P, BMF,
TBC1D19, CDH23, PLXNC1, CITED2, SREK1, ZNF627, ZNF681, CXCR4, NPPC, FBN1, SULF2, AMOT, USP51, SESN1, UNC5B, SLFN5, ROBO2, TTC3, FEM1C, ZNF615, ZNF471, FMN2, ENDOD1, NTRK2, H1-2,
KCTD12, BAALC, ZEB1, ZNF708, CYP21A2, PBX1, FMO4, PDE5A, WDR31, PTPRD, NFIB, LGALS12, ZFP3, NPRL3, GLIS3, IQCN, CCDC191, ZNF208, ZNF345, CSF1, PTPN13, FRY, ITPR2, TACC1, SAMD5,
FADS1, ITGB8, ADGRV1, ADAMTS6, TMEM170B, F2R, PCDH17, RFX2, ZNF546, ZNF248, ZNF880, ZNF470, KLF12, IGFBP5, NOTCH1, MAML3, GUCY1B1, SYTL2, NR2F2, PKN1, DCHS1, SIPA1L2, NR2F1, GFRA1, PPP1R3C,
PLEKHA6, TSHZ2, GASK1B, WDR19, SOX6, ICAM1, EPM2AIP1, ARID5B, CPM, NPTX1, SENP7, MYRF, ZNF320, ZNF121, TMT1A, KALRN, ZNF799, TLR5, PKMYT1, THBS1, BCL2L11, TTLL7, NFIA, PDE4B
